Organism: Homo sapiens
Source: Rat Genome Database disease ontology annotations
Evidence codes: EXP inferred from experiment; IAGP association of genotype and phenotype; ISO sequence orthology

Genes annotated directly (3):
- AP3B1 (adaptor related protein complex 3 subunit beta 1): ISO from OMIA PMID:1013155
- CPT2 (carnitine palmitoyltransferase 2): IAGP from ClinVar PMID:10090476
- ELANE (elastase, neutrophil expressed): EXP from CTD; IAGP from ClinVar; IAGP from OMIM; 19 more

Disease: cyclic hematopoiesis
A rare disease characterized by regular 21-day cyclic fluctuations in the number of blood neutrophils, monocytes, eosinophils, lymphocytes, platelets, and reticulocytes. The recurrent severe neutropenia causes patients to experience periodic symptoms of fever, malaise, mucosal ulcers, and, rarely, life-threatening infections. (OMIM)
Identifier: DOID:5339
Synonyms: cyclic agranulocytosis; cyclical neutropenia; cyclic leucopenia; cyclic neutropenia; periodic neutropenia
Parent terms: is a neutropenia
